Organism: Rattus norvegicus
Source: Rat Genome Database disease ontology annotations
Evidence codes: IEP expression pattern; ISO sequence orthology

Genes annotated directly (15):
- Sftpd (surfactant protein D): ISO PMID:11385364
- Tlr2 (toll-like receptor 2): ISO PMID:18400546
- Sftpc (surfactant protein C): ISO PMID:11385364
- C3 (complement C3): IEP PMID:17169032
- Sftpb (surfactant protein B): ISO PMID:11385364
- Ccl2 (C-C motif chemokine ligand 2): ISO PMID:20618689
- Muc1 (mucin 1, cell surface associated): ISO PMID:9617869
- Csf2 (colony stimulating factor 2): IEP PMID:19487471
- Azin1 (antizyme inhibitor 1): IEP PMID:19158080
- Il23a (interleukin 23 subunit alpha): ISO PMID:17403873
- Sftpa1 (surfactant protein A1): ISO PMID:11385364
- RT1-Bb (RT1 class II, locus Bb): IEP PMID:20377877
- Cd40 (CD40 molecule): treatment, ISO PMID:10968950
- Il33 (interleukin 33): treatment, ISO PMID:21220696
- Nos2 (nitric oxide synthase 2): IEP PMID:20377877; IEP PMID:20558778

Disease: pneumocystosis
An opportunistic mycosis that is located in lungs, but can also occur in eyes, ears, skin, thyroid, pituitary, palate, parathyroid, esophagus, pleura, heart, liver, spleen, small intestine, adrenals, kidneys, bone marrow, and lymph nodes, has material basis in Pneumocystis jirovecii that effects interstitial and alveolar tissues and has symptom nonproductive cough, has symptom shortness of breath, and has symptom fever.
Identifier: DOID:11339
Synonyms: Pneumocystis carinii Pneumonia; Pneumocystis jirovecii pneumonia; Pneumocystis pneumonia; Pneumocystis Pneumonias; Pneumocystoses; Pneumocystosis pneumonia
Parent terms: is a opportunistic mycosis; is a pneumonia; is a Fungal Lung Diseases; is a Pneumocystis Infections
